microRNA set: Carcinoma merkel cell
Species: Homo sapiens
Database: miEAA, MNDR precursor

microRNAs (1):
hsa-mir-203a
